# peptide 2-hydroxyisobutyryltransferase activity

Organism: Escherichia coli K-12
Source: Gene Ontology annotations
Aspect: molecular function
Evidence codes: EXP inferred from experiment; IEA electronic annotation

Catalysis of the reaction: 2-hydroxyisobutyryl-CoA + lysine in peptide = CoA + N-2-hydroxyisobutyryl-lysine-peptide.

Genes annotated directly (1):
- tmcA (tRNA(Met) cytidine acetyltransferase): enables, EXP PMID:34903851; IEA

Identifier: GO:0106226
Parent terms: is a acyltransferase activity, transferring groups other than amino-acyl groups
